Organism: Homo sapiens
Source: miEAA, miRWalk GO mature

microRNAs (141):
hsa-let-7b-5p, hsa-let-7c-5p, hsa-let-7d-5p, hsa-let-7e-5p, hsa-miR-1-3p, hsa-miR-100-5p, hsa-miR-103a-3p, hsa-miR-106b-5p, hsa-miR-10a-5p, hsa-miR-10b-5p, hsa-miR-1180-3p, hsa-miR-122-5p, hsa-miR-1226-3p, hsa-miR-124-3p, hsa-miR-125a-5p, hsa-miR-125b-5p, hsa-miR-126-3p, hsa-miR-1260b, hsa-miR-128-3p, hsa-miR-129-5p, hsa-miR-1296-5p, hsa-miR-130a-3p, hsa-miR-130b-3p, hsa-miR-130b-5p, hsa-miR-132-3p,
hsa-miR-133a-3p, hsa-miR-136-5p, hsa-miR-138-5p, hsa-miR-139-3p, hsa-miR-141-3p, hsa-miR-142-3p, hsa-miR-145-5p, hsa-miR-146b-5p, hsa-miR-148b-3p, hsa-miR-149-5p, hsa-miR-151a-5p, hsa-miR-155-5p, hsa-miR-15b-5p, hsa-miR-16-5p, hsa-miR-17-5p, hsa-miR-181c-5p, hsa-miR-181d-5p, hsa-miR-182-5p, hsa-miR-183-5p, hsa-miR-186-5p, hsa-miR-18a-3p, hsa-miR-18a-5p, hsa-miR-192-5p, hsa-miR-193a-3p, hsa-miR-193b-3p,
hsa-miR-196a-5p, hsa-miR-196b-5p, hsa-miR-197-3p, hsa-miR-199a-5p, hsa-miR-19a-3p, hsa-miR-19b-3p, hsa-miR-200a-3p, hsa-miR-200b-3p, hsa-miR-200c-3p, hsa-miR-204-5p, hsa-miR-205-5p, hsa-miR-20a-5p, hsa-miR-20b-5p, hsa-miR-21-5p, hsa-miR-211-5p, hsa-miR-215-5p, hsa-miR-218-5p, hsa-miR-22-3p, hsa-miR-221-3p, hsa-miR-222-3p, hsa-miR-224-5p, hsa-miR-23a-3p, hsa-miR-23b-3p, hsa-miR-24-3p, hsa-miR-25-3p,
hsa-miR-26a-5p, hsa-miR-26b-5p, hsa-miR-27b-3p, hsa-miR-296-3p, hsa-miR-296-5p, hsa-miR-29b-3p, hsa-miR-29c-3p, hsa-miR-302c-3p, hsa-miR-30a-5p, hsa-miR-30b-5p, hsa-miR-30c-5p, hsa-miR-30d-5p, hsa-miR-30e-5p, hsa-mir-31, hsa-miR-31-5p, hsa-miR-320a-3p, hsa-miR-320b, hsa-miR-324-3p, hsa-miR-324-5p, hsa-miR-326, hsa-miR-328-3p, hsa-miR-330-5p, hsa-miR-331-3p, hsa-miR-335-5p, hsa-miR-339-5p,
hsa-miR-33a-5p, hsa-miR-346, hsa-miR-34a-5p, hsa-miR-34b-5p, hsa-miR-34c-5p, hsa-miR-361-3p, hsa-miR-361-5p, hsa-miR-363-3p, hsa-miR-373-3p, hsa-miR-374b-5p, hsa-miR-375-3p, hsa-miR-378a-3p, hsa-miR-378a-5p, hsa-miR-423-3p, hsa-miR-423-5p, hsa-miR-425-3p, hsa-miR-429, hsa-miR-433-3p, hsa-miR-451a, hsa-miR-455-3p, hsa-miR-484, hsa-miR-501-5p, hsa-miR-505-3p, hsa-miR-505-5p, hsa-miR-509-3p,
hsa-miR-548b-3p, hsa-miR-562, hsa-miR-615-3p, hsa-miR-626, hsa-miR-652-3p, hsa-miR-671-5p, hsa-miR-7-5p, hsa-miR-744-5p, hsa-miR-877-3p, hsa-miR-9-5p, hsa-miR-92a-3p, hsa-miR-92b-3p, hsa-miR-93-3p, hsa-miR-93-5p, hsa-miR-940, hsa-miR-98-5p

microRNA set: GO0016324 apical plasma membrane
